Organism: Escherichia coli K-12
Source: Gene Ontology annotations
Aspect: molecular function
Evidence codes: EXP inferred from experiment; IEA electronic annotation

Genes annotated directly (1):
- purT: enables, EXP PMID:8117714; EXP PMID:8501063; EXP PMID:9184151; IEA

GO term: phosphoribosylglycinamide formyltransferase 2 activity
Catalysis of the reaction: ATP + formate + N1-(5-phospho-beta-D-ribosyl)glycinamide = ADP + H+ + N2-formyl-N1-(5-phospho-beta-D-ribosyl)glycinamide + phosphate.
Identifier: GO:0043815
Synonyms: 5'-phosphoribosylglycinamide transformylase 2; formate-dependent GAR transformylase activity
Parent terms: is a acid-ammonia (or amide) ligase activity
